Fas signaling pathway
Homo sapiens, miEAA, miRPathDB GO Biological process mature

microRNAs (2):
- hsa-miR-18a-5p
- hsa-miR-196b-5p
